succinate transmembrane transporter activity
Sus scrofa, Gene Ontology annotations

Enables the transfer of succinate, the dianion of ethane dicarboxylic acid, from one side of a membrane to the other.

Identifier: GO:0015141
Parent terms: is a C4-dicarboxylate transmembrane transporter activity
Aspect: molecular function
Evidence codes: IBA biological aspect of ancestor; IEA electronic annotation

Genes annotated directly (3):
- SLC13A5 (solute carrier family 13 member 5): enables, IBA; IEA
- SLC13A2 (solute carrier family 13 member 2): enables, IBA; IEA
- SLC25A10 (solute carrier family 25 member 10): enables, IBA
